Organism: Homo sapiens
Source: MSigDB 2026.2.Hs, GO molecular function

Members (45):
- ALKBH1 (alkB homolog 1, histone H2A dioxygenase)
- ALKBH2 (alkB homolog 2, alpha-ketoglutarate dependent dioxygenase)
- ALKBH3 (alkB homolog 3, alpha-ketoglutarate dependent dioxygenase)
- ALKBH4 (alkB homolog 4, lysine demethylase)
- ALKBH5 (alkB homolog 5, RNA demethylase)
- ALKBH7 (alkB homolog 7, RNA demethylase)
- CYP1A1 (cytochrome P450 family 1 subfamily A member 1)
- CYP1A2 (cytochrome P450 family 1 subfamily A member 2)
- CYP51A1 (cytochrome P450 family 51 subfamily A member 1)
- FTO (FTO alpha-ketoglutarate dependent dioxygenase)
- HR (HR lysine demethylase and nuclear receptor corepressor)
- JMJD1C (jumonji domain containing 1C)
- JMJD6 (jumonji domain containing 6, arginine demethylase and lysine hydroxylase)
- KDM1A (lysine demethylase 1A)
- KDM1B (lysine demethylase 1B)
- KDM2A (lysine demethylase 2A)
- KDM2B (lysine demethylase 2B)
- KDM3A (lysine demethylase 3A)
- KDM3B (lysine demethylase 3B)
- KDM4A (lysine demethylase 4A)
- KDM4B (lysine demethylase 4B)
- KDM4C (lysine demethylase 4C)
- KDM4D (lysine demethylase 4D)
- KDM4E (lysine demethylase 4E)
- KDM4F (lysine demethylase 4F (putative))
- KDM5A (lysine demethylase 5A)
- KDM5B (lysine demethylase 5B)
- KDM5C (lysine demethylase 5C)
- KDM5D (lysine demethylase 5D)
- KDM6A (lysine demethylase 6A)
- KDM6B (lysine demethylase 6B)
- KDM7A (lysine demethylase 7A)
- KDM8 (lysine demethylase 8 (putative))
- METTL3 (methyltransferase 3, N6-adenosine-methyltransferase complex catalytic subunit)
- METTL4 (methyltransferase 4, N6-adenosine)
- MMACHC (metabolism of cobalamin associated C)
- PHF2 (PHD finger protein 2)
- PHF8 (PHD finger protein 8)
- RAD23A (RAD23 nucleotide excision repair protein A)
- RAD23B (RAD23 nucleotide excision repair protein B)
- RIOX1 (ribosomal oxygenase 1)
- RIOX2 (ribosomal oxygenase 2)
- RSBN1 (round spermatid basic protein 1)
- RSBN1L (round spermatid basic protein 1 like)
- UTY (ubiquitously transcribed tetratricopeptide repeat containing, Y-linked)

Gene set: GOMF_DEMETHYLASE_ACTIVITY
demethylase activity
Exact source: GO:0032451
